# protein mannosylation (GO:0035268)

Organism: Homo sapiens
Source: miEAA, GO Annotations indirect mature

microRNAs (3):
- hsa-miR-615-3p
- hsa-miR-18b-5p
- hsa-miR-26b-5p
